Organism: Homo sapiens
Source: Harmonizome dataset Phosphosite Textmining Biological Term Annotations
Set type: biological term
Association: protein-biological term associations by occurrence of biological term in abstracts of publications describing phosphosite on protein
Measurement: association by text-mining

Genes (299):
ABCA1, ACACA, ACACB, ACTN1, ACVR1B, ADD1, ADD2, ADK, AHSG, AKT1, AKT1S1, AKT2, AKT3, ALK, AMOTL2, ANXA2, APOA1, APOL1, AQP2, ARHGEF1, ATF1, ATF2, ATM, ATP1A1, ATP2B2,
ATP2B4, BAD, BAX, BCAM, BCAR1, BCHE, BTK, C3, CACNA1C, CAMK1, CAMK2A, CAMK2G, CASP3, CASP8, CASS4, CAV1, CBL, CCR5, CD22, CD33, CD44, CD84, CDC25C, CDH5, CDK1,
CDKN1B, CEACAM1, CEBPA, CEBPB, CFL1, CHEK1, CHEK2, CHGA, CIITA, CLEC1B, CLNS1A, CLU, CREB1, CREBBP, CREM, CRYAB, DAB2, DAPP1, DGKK, DMTN, DOK1, DUSP1, EEF2, EGFR, EIF2S1,
EIF4EBP1, EIF4G1, ENAH, ENO1, EPB41, EPOR, ERBB2, ERBB3, ESR1, EZR, F11R, F5, F9, FCRL4, FGB, FLNA, FLT3, FLT4, FOXO1, FOXO3, FOXO4, GAP43, GATA1, GATA4, GJA4,
GMFG, GNA13, GP1BA, GP1BB, GSK3A, GSK3B, GUCY1B1, GYS1, H2AX, H2BC3, H3-3B, H3C1, HCLS1, HSPB1, ICAM3, ILK, INPP5D, INSR, IRF3, IRS1, ITGB1, ITGB2, ITGB3, ITPR1, JAK2,
JUN, KAT2A, KDR, KIT, L1CAM, LASP1, LAT, LCP1, LCP2, LEPR, LIMK1, LIPE, LSP1, LY6G6F, LY9, LYN, MAPK1, MAPK14, MAPK3, MAPK8, MAPT, MDM2, MLXIPL, MPIG6B, MSN,
MTOR, MYB, MYBL2, MYC, MYH2, MYH9, MYL12B, MYL9, NAGK, NBN, NCF1, NCF2, NCF4, NEDD4, NEDD4L, NFE2L2, NFKBIA, NME1, NME2, NOS1, NOS3, NPHS1, NPR1, NR3C1, OXSR1,
P2RX6, PAG1, PAK1, PDC, PDE3A, PDHA1, PDX1, PDZK1, PEAR1, PECAM1, PFN1, PIK3R1, PIP4K2A, PLA2G4A, PLCG1, PLCG2, PLD2, PLEK, PLG, PLN, PPARA, PPARG, PPP1CA, PPP1R12A, PPP1R14A,
PPP1R1B, PPP1R9B, PPP2CA, PPP2R5C, PRKAA1, PRKAA2, PRKAB1, PRKCD, PRKCH, PRKCQ, PRKCZ, PRKD1, PRKD2, PRL, PROS1, PTGIR, PTK2, PTK2B, PTPN18, PTPN6, PXN, RAF1, RAP1GAP2, RASGRP2, RB1,
RDX, RELA, RGS18, RGS2, RHOA, RMDN3, RPA2, RPS6, RPS6KA1, RPS6KB1, RRAS, S100A9, SAMHD1, SCNN1A, SELP, SERPINF1, SGK1, SHC1, SIGLEC10, SLAMF1, SLC12A1, SLC12A2, SLC12A3, SLC12A5, SLC12A6,
SLC25A5, SLC4A1, SLC6A4, SLC9A1, SLC9A3, SMAD2, SMAD3, SNAP23, SNCA, SNRNP70, SPI1, SPN, SPTA1, SPTB, SRC, STAR, STAT1, STAT3, STAT4, STAT5A, STAT5B, STK11, STK39, STOM, SYK,
SYN1, SYN3, TAL1, TBC1D4, TBK1, TBXA2R, TGFB1I1, TLR4, TP53, TP53BP1, TPM1, TRPV1, TSC2, VASP, VAV1, VCL, VIM, VTN, WIPF1, WNK1, WNK2, WNK4, XRCC4, YES1

Set: blood
1: The fluid that circulates in the heart, arteries, capillaries, and veins of a vertebrate animal carrying nourishment and oxygen to and bringing away waste products from all parts of the body. 2: A comparable fluid of an invertebrate. (BRENDA Tissue and Enzyme Source Ontology, BTO_0000089)
